Organism: Mus musculus
Source: MSigDB 2026.2.Mm, Mammalian Phenotype Ontology

Members (11):
F2, Fas, Il1r2, Lgr4, Ltb4r1, Pax6, Sod3, Tarm1, Tnf, Tnfsf10, Zfp36

Set: MP_ABNORMAL_PANNUS_FORMATION
any anomaly in the formation of a structure composed of neovascular tissue, proliferating cells, inflammatory cells, and cellulose that has tumor-like features
Exact source: MP:0014700
